Relations of Homo sapiens RMC1 in curated interaction databases, through Pathway Commons

RMC1 interacts with AARS1 (IntAct/BioGRID) [PMID 33144569]; ACAA2 (IntAct/BioGRID) [PMID 33144569]; ACLY (IntAct/BioGRID) [PMID 33144569]; ACSL3 (IntAct/BioGRID) [PMID 33144569]; ACSL4 (IntAct/BioGRID) [PMID 33144569]; ADSS2 (IntAct/BioGRID) [PMID 33144569]; AGFG1 (IntAct/BioGRID) [PMID 33144569]; AGO2 (IntAct/BioGRID) [PMID 33144569]; AIFM1 (IntAct/BioGRID) [PMID 33144569]; ANXA2P2 (IntAct) [PMID 33144569]; APEH (IntAct/BioGRID) [PMID 33144569]; ARCN1 (IntAct/BioGRID) [PMID 33144569]; ARID1A (IntAct/BioGRID) [PMID 33144569]; ATAD3B (IntAct/BioGRID) [PMID 33144569]; ATG9A (IntAct/BioGRID) [PMID 33144569]; ATP2A2 (IntAct/BioGRID) [PMID 33144569]; ATP5PO (BioGRID) [PMID 33144569]; BAG2 (IntAct/BioGRID) [PMID 33144569]; BAG6 (IntAct/BioGRID) [PMID 33144569]; BUB3 (IntAct/BioGRID) [PMID 33144569]; C11orf52 (IntAct/BioGRID) [PMID 32296183]; CAD (IntAct/BioGRID) [PMID 33144569]; CALD1 (IntAct) [PMID 33144569]; CANX (IntAct/BioGRID) [PMID 33144569]; CCL3 (BioGRID) [PMID 33961781].
RMC1 interacts with CCZ1 (IntAct/BioGRID) [PMID 33144569, 35271311]; CCZ1B (BioGRID) [PMID 33144569, 35271311]; CNP (IntAct/BioGRID) [PMID 33144569]; CPT1A (IntAct/BioGRID) [PMID 33144569]; CSE1L (IntAct/BioGRID) [PMID 33144569]; CSNK2A2 (BioGRID) [PMID 35271311]; CTNND1 (IntAct/BioGRID) [PMID 33144569]; CTSD (IntAct/BioGRID) [PMID 33144569]; CUL3 (IntAct/BioGRID) [PMID 33144569]; DARS1 (IntAct/BioGRID) [PMID 22939629, 33144569]; DDX19B (IntAct/BioGRID) [PMID 33144569]; DNAJA1 (IntAct/BioGRID) [PMID 33144569]; DYNC1H1 (IntAct/BioGRID) [PMID 33144569]; DYNC1I2 (BioGRID) [PMID 28718761]; EIF2S3 (IntAct/BioGRID) [PMID 33144569]; EIF4G2 (IntAct/BioGRID) [PMID 33144569]; EPRS1 (IntAct/BioGRID) [PMID 33144569]; FYCO1 (IntAct/BioGRID) [PMID 20562859]; GALK1 (IntAct/BioGRID) [PMID 33144569]; GEMIN5 (IntAct/BioGRID) [PMID 33144569]; GMIP (BioGRID) [PMID 35831314]; GMPS (IntAct/BioGRID) [PMID 33144569]; GPKOW (IntAct/BioGRID) [PMID 33144569]; GSPT1 (IntAct/BioGRID) [PMID 33144569]; HK2 (IntAct/BioGRID) [PMID 33144569].
RMC1 interacts with HLA-DRA (IntAct/BioGRID) [PMID 33144569]; HUWE1 (IntAct/BioGRID) [PMID 33144569]; IFITM3 (BioGRID) [PMID 34709727]; ILK (IntAct/BioGRID) [PMID 33144569]; IQGAP1 (BioGRID) [PMID 33144569]; JUP (IntAct/BioGRID) [PMID 33144569]; KIF1C (IntAct/BioGRID) [PMID 33144569]; LARP1 (IntAct/BioGRID) [PMID 33144569]; LARS1 (IntAct/BioGRID) [PMID 33144569]; LGALS7 (IntAct/BioGRID) [PMID 33144569]; LGALS7B (IntAct/BioGRID) [PMID 33144569]; MARS1 (IntAct/BioGRID) [PMID 33144569]; MCM4 (IntAct/BioGRID) [PMID 33144569]; MEMO1 (IntAct/BioGRID) [PMID 33144569]; MISP (IntAct/BioGRID) [PMID 33144569]; MON1A (IntAct/BioGRID) [PMID 33144569]; MON1B (IntAct/BioGRID) [PMID 33144569]; MSH6 (IntAct/BioGRID) [PMID 33144569]; MTHFD1L (IntAct/BioGRID) [PMID 33144569]; NARS1 (IntAct/BioGRID) [PMID 33144569]; NEFL (IntAct/BioGRID) [PMID 28514442, 33961781]; NFKB1 (IntAct) [PMID 25609649]; NMD3 (IntAct/BioGRID) [PMID 33144569]; NOTCH1 (IntAct/BioGRID) [PMID 23022380]; NSF (IntAct/BioGRID) [PMID 33144569].
RMC1 interacts with NUP160 (IntAct/BioGRID) [PMID 33144569]; PANK4 (BioGRID) [PMID 22939629]; PC (IntAct/BioGRID) [PMID 33144569]; PCK2 (IntAct/BioGRID) [PMID 33144569]; PCMT1 (IntAct/BioGRID) [PMID 26186194, 28514442, 33961781]; PCNA (IntAct/BioGRID) [PMID 33144569]; PDHB (IntAct/BioGRID) [PMID 33144569]; PFAS (IntAct/BioGRID) [PMID 33144569]; PLAA (IntAct/BioGRID) [PMID 33144569]; PLAAT4 (BioGRID) [PMID 33961781]; PLEKHA4 (BioGRID) [PMID 31091453]; POF1B (IntAct/BioGRID) [PMID 33144569]; POLR1A (IntAct/BioGRID) [PMID 33144569]; POLR2A (IntAct/BioGRID) [PMID 33144569]; POLR2B (IntAct/BioGRID) [PMID 33144569]; POR (IntAct/BioGRID) [PMID 33144569]; PRKCD (IntAct/BioGRID) [PMID 33144569]; PRPS1 (IntAct/BioGRID) [PMID 33144569]; PRPS2 (BioGRID) [PMID 22939629]; PRSS56 (IntAct/BioGRID) [PMID 33144569]; PSMD11 (IntAct/BioGRID) [PMID 33144569]; PSMD12 (IntAct/BioGRID) [PMID 33144569]; PSMD14 (BioGRID) [PMID 30745168]; PSMD2 (IntAct/BioGRID) [PMID 33144569]; PTPRC (IntAct/BioGRID) [PMID 33144569].
RMC1 interacts with PYGL (IntAct/BioGRID) [PMID 33144569]; RAB7A (IntAct/BioGRID) [PMID 29360040, 33144569, 34432599]; RAD23B (IntAct/BioGRID) [PMID 33144569]; RAN (IntAct/BioGRID) [PMID 33144569]; RANBP1 (BioGRID) [PMID 22939629]; RANBP2 (IntAct/BioGRID) [PMID 33144569]; RARS1 (IntAct/BioGRID) [PMID 33144569]; RICTOR (IntAct/BioGRID) [PMID 33144569]; RNF181 (BioGRID) [PMID 33961781]; RPN1 (IntAct/BioGRID) [PMID 33144569]; RPS27 (IntAct/BioGRID) [PMID 33144569]; RUVBL2 (IntAct/BioGRID) [PMID 33144569]; SEC24C (IntAct/BioGRID) [PMID 33144569]; SEPTIN9 (IntAct/BioGRID) [PMID 33144569]; SF3B3 (IntAct/BioGRID) [PMID 33144569]; SLC1A5 (IntAct/BioGRID) [PMID 33144569]; SLC2A1 (IntAct/BioGRID) [PMID 33144569]; SLC3A2 (IntAct/BioGRID) [PMID 33144569]; SLC7A5 (IntAct/BioGRID) [PMID 33144569]; SNX11 (BioGRID) [PMID 26186194]; SP6 (IntAct/BioGRID) [PMID 26186194, 28514442, 33961781]; SRPRA (IntAct/BioGRID) [PMID 33144569]; SRPRB (IntAct/BioGRID) [PMID 33144569]; STAT5B (BioGRID) [PMID 22939629]; STK32C (BioGRID) [PMID 22939629].
RMC1 interacts with SWAP70 (BioGRID) [PMID 22939629]; TARS1 (IntAct/BioGRID) [PMID 33144569]; TES (IntAct/BioGRID) [PMID 33144569]; TLE3 (IntAct/BioGRID) [PMID 33144569]; TMCO1 (IntAct/BioGRID) [PMID 33144569]; TMEM43 (IntAct/BioGRID) [PMID 33144569]; TNFSF10 (BioGRID) [PMID 33961781]; TRIM28 (IntAct/BioGRID) [PMID 33144569]; TRIM67 (BioGRID) [PMID 36215168]; TUBA4A (IntAct/BioGRID) [PMID 33144569]; TUBB2A (IntAct/BioGRID) [PMID 33144569]; TUBB6 (IntAct/BioGRID) [PMID 33144569]; TUBG1 (IntAct/BioGRID) [PMID 33144569]; UGDH (IntAct/BioGRID) [PMID 33144569]; UMPS (IntAct/BioGRID) [PMID 33144569]; USP9X (IntAct/BioGRID) [PMID 33144569]; VDAC1 (IntAct/BioGRID) [PMID 33144569]; VDAC2 (IntAct/BioGRID) [PMID 33144569]; WDR6 (IntAct/BioGRID) [PMID 33144569]; YTHDF2 (IntAct/BioGRID) [PMID 33144569].
RMC1 is in a complex with CCZ1 (IntAct) [PMID 14681455, 33144569]; CCZ1B (IntAct) [PMID 14681455, 33144569]; MON1A (IntAct) [PMID 14681455, 33144569]; MON1B (IntAct) [PMID 14681455, 33144569].